Organism: Mus musculus
Source: Gene Ontology annotations
Aspect: cellular component
Evidence codes: IBA biological aspect of ancestor; IDA direct assay

Genes annotated directly (7):
- Aurka (aurora kinase A): located in, IDA PMID:14695913
- Gtf2b (general transcription factor IIB): is active in, IDA PMID:24244602
- Marcks (myristoylated alanine rich protein kinase C substrate): located in, IDA (part of oocyte) PMID:15766745
- Ncapd3 (non-SMC condensin II complex, subunit D3): located in, IDA (part of oocyte) PMID:21795393
- Oosp2 (oocyte secreted protein 2): located in, IDA PMID:32231122
- Stpg4 (sperm tail PG rich repeat containing 4): is active in, IBA | located in, IDA (part of primary oocyte; part of ovary) PMID:16571911; IDA PMID:23560077
- Wapl (WAPL cohesin release factor): located in, IDA PMID:32284991

GO term: germinal vesicle
The enlarged, fluid filled nucleus of a primary oocyte, the development of which is suspended in prophase I of the first meiotic division between embryohood and sexual maturity.
Identifier: GO:0042585
Synonyms: primary oocyte nucleus
Parent terms: is a female germ cell nucleus
